Organism: Homo sapiens
Source: Rat Genome Database disease ontology annotations
Evidence codes: IEP expression pattern

Genes annotated directly (1):
- IRAK3 (interleukin 1 receptor associated kinase 3): IEP PMID:28214365

Disease: Surgical Wound Infection
Infection occurring at the site of a surgical incision.
Identifier: DOID:9002786
Synonyms: Postoperative Wound Infection; Postoperative Wound Infections; Surgical Site Infection; Surgical Site Infections; Surgical Wound Infections
Parent terms: is a Postoperative Complications; is a Wound Infection
